nuclear-transcribed mRNA poly(A) tail shortening
Saccharomyces cerevisiae S288C, Gene Ontology annotations

Shortening of the poly(A) tail of a nuclear-transcribed mRNA from full length to an oligo(A) length.

Identifier: GO:0000289
Parent terms: is a nuclear-transcribed mRNA catabolic process; part of nuclear-transcribed mRNA catabolic process, deadenylation-dependent decay
Aspect: biological process
Evidence codes: IBA biological aspect of ancestor; IDA direct assay; IEA electronic annotation; IMP mutant phenotype; IPI physical interaction; NAS non-traceable author statement

Genes annotated directly (15):
- NGL1 (RNA exonuclease): involved in, IBA
- MOT2 (CCR4-NOT core ubiquitin-protein ligase subunit MOT2): involved in, NAS PMID:11889048; IBA
- CAF130 (CCR4-NOT core subunit CAF130): involved in, NAS PMID:11889048
- PAN3 (PAN-complex poly(A)-binding subunit PAN3): involved in, IDA PMID:24880344; IDA PMID:8816488; IMP PMID:8816488; IEA; 1 more
- VTS1 (Vts1p): involved in, IMP PMID:18469165; IPI with POP2 PMID:18469165; IBA
- CDC39 (CCR4-NOT core subunit CDC39): involved in, IDA PMID:11889048; NAS PMID:11889048; IEA
- NOT5 (CCR4-NOT core subunit NOT5): involved in, IDA PMID:11889048; NAS PMID:11889048; IBA; IEA
- NOT3 (CCR4-NOT core subunit NOT3): involved in, IDA PMID:11889048; NAS PMID:11889048; IBA; IEA
- CCR4 (CCR4-NOT core exoribonuclease subunit CCR4): involved in, IMP PMID:11410650; IDA PMID:11889048; NAS PMID:11889048; IMP PMID:17158920; 1 more
- NGL3 (3'-5' poly(A) RNA exonuclease): involved in, IBA
- NGL2 (RNA exonuclease): involved in, IBA
- CDC36 (CCR4-NOT core subunit CDC36): involved in, IDA PMID:11889048; NAS PMID:11889048; IEA
- POP2 (CCR4-NOT core DEDD family RNase subunit POP2): involved in, IDA PMID:11410650; IMP PMID:11410650; IDA PMID:11889048; NAS PMID:11889048
- CAF40 (CCR4-NOT core subunit CAF40): involved in, NAS PMID:11889048; IBA
- PAN2 (poly(A)-specific ribonuclease): involved in, IDA PMID:24880344; IDA PMID:8550599; IMP PMID:8550599; IEA; 1 more

Complexes and other annotated entities (2):
- CCR4-NOT mRNA deadenylase complex: involved in, NAS PMID:11889048
- PAN2-PAN3 mRNA deadenylation complex: involved in, IDA PMID:24880344
